Organism: Homo sapiens
Source: TransmiR v3, ChIP-seq

Level 1: binding at a predicted promoter (26):
hsa-mir-10396a, hsa-mir-10397, hsa-mir-1180, hsa-mir-12119, hsa-mir-12136, hsa-mir-1244-1, hsa-mir-1296, hsa-mir-1302-10, hsa-mir-1470, hsa-mir-2467, hsa-mir-3064, hsa-mir-3648-2, hsa-mir-4258, hsa-mir-4440, hsa-mir-4441, hsa-mir-4507, hsa-mir-4513, hsa-mir-4537, hsa-mir-4538, hsa-mir-4539, hsa-mir-4712, hsa-mir-5047, hsa-mir-5693, hsa-mir-6515, hsa-mir-658,
hsa-mir-6859-2

Level 2: binding at a promoter supported by high-throughput data (32):
hsa-mir-1248, hsa-mir-1292, hsa-mir-17, hsa-mir-18a, hsa-mir-19a, hsa-mir-19b-1, hsa-mir-20a, hsa-mir-3157, hsa-mir-3181, hsa-mir-4485, hsa-mir-4651, hsa-mir-4745, hsa-mir-5009, hsa-mir-5094, hsa-mir-548aw, hsa-mir-548d-1, hsa-mir-558, hsa-mir-586, hsa-mir-589, hsa-mir-593, hsa-mir-659, hsa-mir-6755, hsa-mir-6801, hsa-mir-6816, hsa-mir-6821,
hsa-mir-6844, hsa-mir-6859-3, hsa-mir-6868, hsa-mir-6894, hsa-mir-6895, hsa-mir-8072, hsa-mir-92a-1

Transcription factor: OGA (O-GlcNAcase)
